negative regulation of nuclear-transcribed mRNA catabolic process nonsense-mediated decay
Homo sapiens, miEAA, miRPathDB GO Biological process mature

microRNAs (1):
hsa-miR-744-5p
